# adult walking behavior (GO:0007628)

Organism: Homo sapiens
Source: miEAA, GO Annotations indirect mature

microRNAs (3):
hsa-miR-382-5p hsa-miR-504-5p hsa-miR-9-5p
